# oligodendroglioma

Organism: Mus musculus
Source: Alliance of Genome Resources disease annotations
Evidence codes: IEA electronic annotation

A relatively slow-growing glioma that is derived from oligodendrocytes and tends to occur in the cerebral hemispheres, thalamus, or lateral ventricle. They may present at any age, but are most frequent in the third to fifth decades, with an earlier incidence peak in the first decade. Histologically, these tumors are encapsulated, relatively avascular, and tend to form cysts and microcalcifications. Neoplastic cells tend to have small round nuclei surrounded by unstained nuclei. The tumors may vary from well-differentiated to highly anaplastic forms. (From DeVita et al., Cancer: Principles and Practice of Oncology, 5th ed, p2052; Adams et al., Principles of Neurology, 6th ed, p655)

Associated genes (4):
- Egf (epidermal growth factor): implicated via orthology, IEA based on EGF (Hsa)
- Mgmt (O-6-methylguanine-DNA methyltransferase): implicated via orthology, IEA based on MGMT (Hsa)
- Ptges3 (prostaglandin E synthase 3): marker via orthology, IEA based on PTGES3 (Hsa)
- Rb1 (RB transcriptional corepressor 1): implicated via orthology, IEA based on RB1 (Hsa)

Identifier: DOID:3181
Synonyms: oligodendroblastoma; oligodendroblastomas; oligodendroglial neoplasm; oligodendroglial tumor; oligodendrogliomas; well differentiated oligodendroglioma
Parent terms: is a high grade glioma
